Structure: olfactory receptor neuron
Species: Drosophila melanogaster
Database: Alliance of Genome Resources curated wild-type expression
Description: Any neuron that is capable of some detection of chemical stimulus that is part of sensory perception of smell.
Identifier: FBbt:00005926
Synonyms: odorant receptor neuron; olfactory sensory neuron; ORN; OSN
Parent terms: is a chemosensory neuron; is a olfactory system neuron; is a PNS neuron; part of peripheral nervous system
Child terms with annotated genes: adult olfactory receptor neuron (112); embryonic/larval olfactory receptor neuron (28)

Genes expressed here (44):
- Aef1 (Adult enhancer factor 1): (adult stage, in situ reporter) PMID:22530061
- CAP (CAP): (adult stage, in situ reporter) PMID:22530061
- cpo (couch potato): (adult stage, in situ reporter) PMID:22530061
- DIP-delta (Dpr-interacting protein delta): (pharate adult stage P8, in situ reporter) PMID:30102700
- DIP-eta (Dpr-interacting protein eta): (pharate adult stage P8, in situ reporter) PMID:30102700
- DIP-theta (Dpr-interacting protein theta): (pharate adult stage P8, in situ reporter) PMID:30102700
- dpr10 (defective proboscis extension response 10): (pharate adult stage P8, in situ reporter) PMID:30102700
- dpr11 (defective proboscis extension response 11): (pharate adult stage P8, in situ reporter) PMID:30102700
- dpr12 (defective proboscis extension response 12): (adult stage, in situ reporter) PMID:30102700
- dpr16 (defective proboscis extension response 16): (pharate adult stage P8, in situ reporter) PMID:30102700
- dpr2 (defective proboscis extension response 2): (pharate adult stage P8, in situ reporter) PMID:30102700
- dpr3 (defective proboscis extension response 3): (pharate adult stage P8, in situ reporter) PMID:30102700
- dpr5 (defective proboscis extension response 5): (pharate adult stage P8, in situ reporter) PMID:30102700
- dpr6 (defective proboscis extension response 6): (pharate adult stage P8, in situ reporter) PMID:30102700
- dpr8 (defective proboscis extension response 8): (pharate adult stage P8, in situ reporter) PMID:30102700
- dpr9 (defective proboscis extension response 9): (pharate adult stage P8, in situ reporter) PMID:30102700
- Drl-2 (Derailed 2): (pupal stage P6, immunohistochemistry) PMID:19369566
- Eaat2 (Excitatory amino acid transporter 2): (adult stage, in situ reporter) PMID:21484805
- Galphaq (G protein alpha subunit q): (third instar larval stage, in situ reporter) PMID:19089787
- Gr22e (Gustatory receptor 22e): (adult stage, in situ reporter) PMID:11516643
- Gr28b (Gustatory receptor 28b): (adult stage, in situ reporter) PMID:11516643
- ktub (king tubby): (adult stage, immunohistochemistry) PMID:24068974
- Lrp4 (LDL receptor related protein 4): (adult stage, in situ reporter) PMID:28606304
- Or22a (Odorant receptor 22a): (adult stage, in situ reporter) PMID:12628173
- Or22b (Odorant receptor 22b): (adult stage, in situ reporter) PMID:12628173
- Or23a (Odorant receptor 23a): (adult stage, in situ reporter) PMID:12546818; (adult stage, in situ reporter) PMID:15066266
- Or33c (Odorant receptor 33c): (adult stage, in situ reporter) PMID:12628173
- Or46a (Odorant receptor 46a): (adult stage, in situ reporter) PMID:15066266; (adult stage, in situ reporter) PMID:12546818; 1 more
- Or59c (Odorant receptor 59c): (adult stage, in situ reporter) PMID:15066266
- Or71a (Odorant receptor 71a): (adult stage, in situ reporter) PMID:15066266
- Orco (Odorant receptor co-receptor): (prepupal stage, in situ reporter) PMID:21490930; (adult stage, in situ reporter) PMID:21490930; 39 more
- Pdk1 (Phosphoinositide-dependent kinase 1): (adult stage, in situ reporter) PMID:22530061
- peb (pebbled): (adult stage, in situ reporter) PMID:19369566; (pupal stage, in situ reporter) PMID:19915565
- Pka-C1 (Protein kinase, cAMP-dependent, catalytic subunit 1): (adult stage, in situ reporter) PMID:22530061
- PlexB (Plexin B): (pupal stage, in situ reporter) PMID:30136927
- robo1 (roundabout 1): (pupal stage P5(i), immunohistochemistry) PMID:15056612; (prepupal stage P1, immunohistochemistry) PMID:15056612; 9 more
- robo2 (roundabout 2): (prepupal stage P4, immunohistochemistry) PMID:15056612; (pupal stage P5, immunohistochemistry) PMID:15056612; 9 more
- robo3 (roundabout 3): (prepupal stage P3, immunohistochemistry) PMID:15056612; (prepupal stage P2, immunohistochemistry) PMID:15056612; 9 more
- sbb (scribbler): (adult stage, in situ reporter) PMID:22530061
- shep (alan shepard): (adult stage, in situ reporter) PMID:22530061
- SKIP (Shal K[+] channel interacting protein): (adult stage, in situ reporter) PMID:22530061
- Snmp1 (Sensory neuron membrane protein 1): (adult stage, RNA in situ) PMID:17943085
- sNPF-R (short neuropeptide F receptor): (adult stage, in situ reporter) PMID:22361394
- tai (taiman): (adult stage, in situ reporter) PMID:22530061

Further genes annotated to more specific terms (104):
acj6 amos ap ato ATP8B bab1 ChAT DIP-epsilon Dll Eip93F Fer1 for fru Gr10a Gr5a Gr64b Gr64f Gyc89Da Ir21a Ir25a Ir31a Ir41a Ir64a Ir68a Ir75a
Ir75d Ir76a Ir76b Ir84a Ir8a Ir92a Ir93a Lim3 nan onecut Or10a Or13a Or19a Or19b Or1a Or22c Or24a Or2a Or30a Or33a Or33b Or35a Or42a Or42b Or43a
Or43b Or45a Or45b Or47a Or47b Or49a Or49b Or56a Or59a Or59b Or63a Or65a Or65b Or65c Or67a Or67b Or67c Or67d Or69a Or74a Or7a Or82a Or83a Or83c Or85a
Or85b Or85c Or85d Or85e Or85f Or88a Or92a Or94b Or98a Or98b Or9a OS9 Oseg4 pdm3 ppk10 ppk13 ppk23 ppk25 rn Root sNPF Ten-a Ten-m ths TkR99D
Tmc TrpA1 unc-4 Xbp1
